GO term: chondroitin sulfate proteoglycan metabolic process
Species: Gallus gallus
Database: Gene Ontology annotations
Description: The chemical reactions and pathways involving chondroitin sulfate proteoglycans, which consist of a core protein linked to a chondroitin sulfate glycosaminoglycan. The chondroitin sulfate chain is composed of the repeating disaccharide unit beta-(1,4)-D-glucuronic acid-beta-(1,3)-N-acetyl-D-galactosamine, the latter of which can be O-sulfated.
Identifier: GO:0050654
Synonyms: chondroitin sulfate proteoglycan metabolism; chondroitin sulphate proteoglycan metabolic process; chondroitin sulphate proteoglycan metabolism
Parent terms: is a proteoglycan metabolic process
Child terms with annotated genes: chondroitin sulfate proteoglycan catabolic process (4); chondroitin sulfate proteoglycan biosynthetic process (19)
Aspect: biological process
Evidence codes: IBA biological aspect of ancestor

Genes annotated directly (2):
- DSE (dermatan sulfate epimerase): involved in, IBA
- DSEL (dermatan sulfate epimerase like): involved in, IBA

Further genes annotated to more specific terms (23):
B3GALT6, B3GAT3, CHST13, CHSY3, B3GAT1, CHPF, XYLT2, HYAL1, CHPF2, SLC35B2, CSGALNACT2, UGDH, ARSB, CHST7, GUSB, CHST12, CSGALNACT1, B3GAT1L, A0A1D5P9Q8, HEXB, CHSY1, XYLT1, CHST3
